# PMC10974426__F1

Organism: Homo sapiens
Source: Harmonizome dataset PFOCR Pathway Figure Associations 2024
Set type: pathway
Association: protein-pathway associations extracted from figures in published literature
Measurement: association by literature curation

Virus-activated intracellular signaling pathways (Pathway Figure Optical Character Recognition, )

Genes (9):
IRF1 JAK1 STAT1 IFNAR1 CGAS IFNAR2 IRF3 TYK2 IRF9

Study: PMC10974426
Link: https://pfocr.wikipathways.org/figures/PMC10974426__F1.html
